Compounds and their targets, DGIdb
Organism: Homo sapiens
Each line gives the genes, then the name.

PLK1 (DTC); EHMT2 (DTC); ALDH1A1 (DTC) -> VANITIOLIDE
PLK1 (DTC); GFER (DTC) -> DIFFRACTAIC ACID
PLK1 (DTC); GMNN (DTC); TP53 (DTC) -> SJ000032152
PLK1 (DTC); HSD17B10 (DTC); KCNH2 (DTC) -> TCMDC-123992
PLK1 (DTC); HTT (DTC); RAPGEF4 (DTC) -> FLUORESCEIN DIACETATE
PLK1 (DTC); KDM4A (DTC) -> TCMDC-125293
PLK1 (DTC); KDM4A (DTC) -> 12-METHYL TETRADECANOIC ACID
PLK1 (DTC); MAPT (DTC); VDR (DTC) -> 1,2-DIPHENYLDISULFANE
PLK1 (DTC); SMAD3 (DTC); IDH1 (DTC) -> NSC-402538
PLK1 (DTC); VDR (DTC) -> GNF-PF-3561
PLK1 (DTC); VDR (DTC) -> 5-NITROQUINOLINE
PLK1 (TTD) -> CYC-800
PLK1 (TTD) -> Dihydropyrido pyrazinone compound 2
PLK1 (TTD) -> DAP-81
PLK1 (TTD) -> ZK-thiazolidinone
PLK1 (TTD) -> Dihydropyrido pyrazinone compound 3
PLK1 (TTD) -> BI 2536
PLK1 (TdgClinicalTrial) -> PLK-1 INHIBITOR
PLK1 (TdgClinicalTrial) -> LIPID ENCAPSULATED ANTI-PLK1 SIRNA TKM-PLK1
PLK1 (inhibitor; ChEMBL) -> CAFUSERTIB
PLK1 (inhibitor; ChEMBL, GuideToPharmacology) -> GSK-461364A
PLK1 (inhibitor; ChEMBL, TTD) -> TAK-960
PLK1 (inhibitor; ChEMBL, TTD) -> MK-1496
PLK1 (inhibitor; GuideToPharmacology) -> MLN0905
PLK1 (inhibitor; GuideToPharmacology) -> GW853606
PLK1 (inhibitor; GuideToPharmacology) -> PLOGOSERTIB
PLK1 (inhibitor; GuideToPharmacology) -> COMPOUND 2 [PMID: 19097784]
PLK1 (inhibitor; GuideToPharmacology); BRD4 (inhibitor; GuideToPharmacology) -> COMPOUND 6 [PMID: 30125504]
PLK1 (inhibitor; MyCancerGenome, TTD) -> NMS-1286937
PLK2 (TTD) -> US8598172, 1
PLK4 (inhibitor; ChEMBL) -> CFI-400945
PLK4 (inhibitor; GuideToPharmacology) -> OCIFISERTIB
PMEL (TTD) -> GPA-TriMAR-T cells
PMEL (TTD) -> AE-08
PMEL (TTD) -> GP100:209-217(210M) PEPTIDE VACCINE
PMEL (TTD); TYR (TTD) -> Multi-epitope tyrosinase/gp100 vaccine
PMVK (inhibitor; GuideToPharmacology) -> (R)-5-DIPHOSPHOMEVALONATE
PNLIP (DTC) -> HOOKEROSIDE A
PNLIP (DTC) -> HOOKEROSIDE B
PNLIP (TTD) -> DALBAVANCIN
